negative regulation of camp-dependent protein kinase activity
Homo sapiens, Harmonizome dataset GO Biological Process Annotations

Any process that stops, prevents or reduces the frequency, rate or extent of cAMP-dependent protein kinase activity. (Gene Ontology, GO_2000480)

Link: http://amigo.geneontology.org/amigo/term/GO:2000480
Set type: biological process
Association: gene-biological process associations from curated gene annotations
Measurement: association by literature curation

Genes (8):
PRKAR2A, PKIA, PRKAR1B, PKIG, PKIB, SIRT1, PRKAR2B, PRKAR1A
